Gene set: NCIH1299
Species: Homo sapiens
Database: Harmonizome dataset CCLE Cell Line Gene Expression Profiles
Set type: cell line
Association: gene-cell line associations by differential expression of gene across cell lines
Measurement: gene expression by microarray

High expression (274):
IHO1, GAB4, GUF1, OCIAD1, CFAP70, STGC3, LOC100507462, TAF6, BAG6, OOSP2, C1QTNF12, MCRS1, HIPK4, UTP18, SMG9, LYG2, RBM42, HTR3C, MAPKAP1, SLC10A1, ALG10B, PP12613, PSMB1, DRAP1, PCDHB6,
STRAP, VPS52, CHRAC1, GGN, ELOC, DMWD, KNSTRN, KPNB1, ASB16, TMEM88, ARHGEF15, TAF1L, RRS1, DPEP3, ZNF781, SPATA32, COPS5, PFN1, HORMAD1, CFAP418, DCAF4, UPP2, CIBAR1-DT, USP5, ODF2,
MYG1, SMARCAL1, CPM, RASL10A, LINC00293, MTFR1, SYCE1, FAM194C, HTR7P1, FBXO27, CDCA3, IMPA1, EVA1B, C6orf136, ARMC1, GABRA4, EMG1, SNX14, OR3A2, HMGA1, RMDN1, KRTAP13-1, HNRNPUL1, DHX16, CRH,
NANOS2, POMT1, SPMIP10, C20orf96, CCDC13, CTNNA3, ZSWIM2, LTV1, KCNJ9, ISYNA1, TMEM95, IL27, GNPDA2, LOC283914, CSN3, LY6G5B, TBKBP1, KCMF1, HSPA8, MLF2, LOC100506797, FTCD, PCDHGA1, HSP90AA1, TSBP1,
RNF133, LOC284661, GBX2, WBP11, FAM9C, SNRPD2, RCC1, PTMS, MDC1, EBNA1BP2, C2orf76, PDCD2, PMS2P1, MAEA, LOC645321, ANAPC13, GLRA2, TACC3, H2AC15, STPG3, MRPS28, DCAF15, TPX2, TPTE, CAPNS1,
RNF32-DT, MAGEA4, LOC100505711, CCHCR1, CTCFL, ZCRB1, NTSR1, TDRD9, CDO1, CPNE7, ZNF689, YBX2, FANCD2OS, RNF212, ERVV-1, DEFB121, TMEM14B, GPR137, CFAP157, AGPAT1, WRAP53, BUD31, PHB2, ELP5, RNF167,
RHNO1, PSMB7, SPMIP2, C15orf32, LRRC23, TARBP2, TOMM5, HJURP, BUB1, NEUROD6, MAMSTR, FAAP24, REPS1, GAGE1, PAK4, LVRN, HSF1, PHF19, CSPP1, BMP15, TEX13B, LUZP4, MAP3K14, AP1S1, PPP1R9B,
TKTL1, TEAD4, INS, PTCH2, CDCA4, ZNF542P, STAB2, BCL7C, NDUFA12, CSNK2B, GAPDH, PASD1, CPNE8, GSK3A, PEMT, MAGEA1, C6orf120, SRRM5, MRPS18B, TBX18, STAG3, CUL7, RAB11B, ANO7, PRR19,
DXO, RPL13P5, SLC16A11, ASIC5, NDC80, GRIN3B, PBX3, MEIOC, CACNG6, TUBA1C, DNAJC2, EID2, UBE2K, ODAD3, POM121L12, LOC339975, ELK3, DENND5B, PTH2, TACR1, CIZ1, OR1D2, AKT1S1, ZNF829, FCHO1,
ZCCHC4, LINC00523, CEP43, RUVBL1, H2AC16, FRYL, TTC7B, PKN3, PSMC5, FTHL17, MYO1C, H2AP, IFNL2, VARS1, PABPC3, FAM50B, LYAR, YTHDF3, M1AP, PLK1, PTTG2, LTBP4, LOC285423, MRPS23, ZBTB12,
SF3B5, UCMA, CDCA8, TRAV10, CCDC116, PLCD4, C5orf58, COPS7A, C8orf58, CDC20, OTUD6B, SALL3, HOXB4, UAP1, ZC3H13, KRTAP1-3, FOXD1, SF3B4, TIMM50, BTF3P11, CBARP, RILP, KRT76, CCNB1

Low expression (85):
NKIRAS1, ANXA7, UBE2E1, PDXDC1, METTL14, HUS1, TMEM41B, SPTY2D1, LINC00525, LOC440434, TUBAL3, IBA57, STPG4, GGNBP2, FANCF, FAM149B1, EXOC8, PDE6H, GLS, ITLN1, STAT5B, ARL8A, FBXW4, MESD, SH3TC1,
PRR14L, MOB2, PRDX2, MGRN1, BPESC1, NUFIP2, DCAF11, LGALS8, GOSR1, TIMM10B, SEC24B-AS1, MSRB2, EIF2AK3, KAT14, TXNIP, KLHL28, LINC00304, BDH2, LIMK2, BORCS7, SMYD3, ACP5, ACBD3, COG2, ARL8B,
FEM1C, POLR1D, GOLPH3L, SCP2D1, USP35, SYT16, IFT46, RUNDC1, FAM107B, LIFR-AS1, TOR1AIP2, RHD, LRP2BP, IGLV5-45, TPTE2P6, C2orf80, BEND2, RCOR3, NOP9, SENP8, PI4KA, EDEM1, FTH1, LOC727924, CYP1B1-AS1,
DORIP1, IVNS1ABP, C1QTNF9, TSPAN14, GC, HIBADH, CEPT1, ZBED5, CXXC5, ANAPC16
